GO term: ventricular cardiac muscle cell development
Species: Mus musculus
Database: Gene Ontology annotations
Description: The process whose specific outcome is the progression of a ventricular cardiac muscle cell over time, from its formation to the mature state. Cardiac muscle cells are striated muscle cells that are responsible for heart contraction. The ventricle is the part of the heart that pumps blood out of the organ.
Identifier: GO:0055015
Synonyms: ventricular cardiomyocyte development; ventricular heart muscle cell development
Parent terms: is a cardiac muscle cell development; part of ventricular cardiac muscle cell differentiation
Child terms with annotated genes: ventricular cardiac myofibril assembly (2)
Aspect: biological process
Evidence codes: IDA direct assay; IEA electronic annotation; IEP expression pattern; IMP mutant phenotype; TAS traceable author statement

Genes annotated directly (11):
- Fhl2 (four and a half LIM domains 2): involved in, IEP PMID:15509787
- Atg5 (autophagy related 5): acts upstream of or within, IMP (occurs in heart left ventricle; results in development of cardiac muscle cell) PMID:17450150
- Bmp10 (bone morphogenetic protein 10): involved in, IDA PMID:16798733
- Lmna (lamin A): acts upstream of or within, IMP (occurs in left ventricle cardiac muscle; results in development of cardiac muscle cell) PMID:14755333
- Nkx2-6 (NK2 homeobox 6): involved in, IEP PMID:9621431
- Nkx2-5 (NK2 homeobox 5): involved in, TAS PMID:9621431
- Cdk1 (cyclin dependent kinase 1): involved in, IEA
- Myh10 (myosin, heavy polypeptide 10, non-muscle): acts upstream of or within, IMP (occurs in left ventricle cardiac muscle; results in development of cardiac muscle cell) PMID:12893741
- Hey2 (hairy/enhancer-of-split related with YRPW motif 2): involved in, IMP PMID:17332425
- Pitx2 (paired-like homeodomain transcription factor 2): acts upstream of or within, IMP (occurs in embryo) PMID:18292603
- Ccnb1 (cyclin B1): involved in, IEA

Further genes annotated to more specific terms (1):
Prox1
